Organism: Homo sapiens
Source: DISEASES (Jensen lab), knowledge channel; confidence from 1 to 5

Genes annotated directly: confidence 5, MedlinePlus (6):
RYR1 MYH7 SELENON TPM3 TPM2 ACTA1

Term: congenital myopathy 4A
A congenital myopathy that is characterized by skeletal muscle weakness, particularly in the muscles of the shoulders, upper arms, hips, and thighs.
Identifier: DOID:0080102
Synonyms: CFTD; CMYO4A; congenital fiber-type disproportion; congenital myopathy 4A, autosomal dominant; congenital myopathy with fiber-type disproportion; SEPN1-related disorders
Parent terms: is a autosomal dominant disease; is a physical disorder; is a congenital myopathy
